PD081529
Homo sapiens, Probes & Drugs

Targets (9):
- FGFR3 (fibroblast growth factor receptor 3): biochemical pActivity 6.29
- SRC (SRC proto-oncogene, non-receptor tyrosine kinase): biochemical pActivity 7.74
- PDGFRB (platelet derived growth factor receptor beta): biochemical pActivity 6.4
- WEE1 (WEE1 G2 checkpoint kinase): biochemical pActivity 5.58
- FGFR1 (fibroblast growth factor receptor 1): biochemical pActivity 6.34
- FGFR4 (fibroblast growth factor receptor 4): biochemical pActivity 6.29
- FGFR2 (fibroblast growth factor receptor 2): biochemical pActivity 6.29
- EGFR (epidermal growth factor receptor): biochemical pActivity 6.85
- PDGFRA (platelet derived growth factor receptor alpha): biochemical pActivity 6.48; cellular pActivity 8.24
